Relations of Homo sapiens H2AC17 in curated interaction databases, through Pathway Commons

H2AC17 interacts with AATF (BioGRID) [PMID 33961781]; ABT1 (BioGRID) [PMID 33961781]; ADARB1 (BioGRID) [PMID 33961781]; AGPAT1 (BioGRID) [PMID 33961781]; AGRN (BioGRID) [PMID 29872149]; ANKHD1 (BioGRID) [PMID 33961781]; ANKRD55 (BioGRID) [PMID 33961781]; ANLN (BioGRID) [PMID 31586073]; ANP32E (BioGRID) [PMID 33961781]; APLF (IntAct/BioGRID) [PMID 26186194, 28514442, 33961781]; APOBEC3D (BioGRID) [PMID 33961781]; APOBEC3F (BioGRID) [PMID 33961781]; APPBP2 (IntAct/BioGRID) [PMID 25416956]; ARID5B (BioGRID) [PMID 33961781]; ARRB1 (IntAct/BioGRID) [PMID 17620599]; ASCC2 (BioGRID) [PMID 33961781]; AURKB (BioGRID) [PMID 31586073]; B3GNT2 (BioGRID) [PMID 33961781]; BAZ1B (BioGRID) [PMID 33961781]; BLM (BioGRID) [PMID 33961781]; BMI1 (IntAct/DIP) [PMID 21179169]; BMS1 (BioGRID) [PMID 33961781]; BRD7 (HPRD) [PMID 12489984]; BRPF1 (IntAct) [PMID 25281266]; BUD13 (BioGRID) [PMID 33961781].
H2AC17 interacts with C16orf87 (BioGRID) [PMID 33961781]; C1orf174 (BioGRID) [PMID 33961781]; CAND1 (BioGRID) [PMID 21145461]; CBX1 (BioGRID) [PMID 24981860]; CCAT1 (BioGRID) [PMID 34431227]; CCDC137 (BioGRID) [PMID 33961781]; CCDC86 (BioGRID) [PMID 33961781]; CCNF (BioGRID) [PMID 33729478]; CDKN2AIP (BioGRID) [PMID 33961781]; CDYL (BioGRID) [PMID 33961781]; CETN2 (BioGRID) [PMID 33961781]; CFDP1 (BioGRID) [PMID 33961781]; CHD1L (BioGRID) [PMID 33961781]; CHD4 (BioGRID) [PMID 32744500]; CHERP (BioGRID) [PMID 33961781]; CHMP4B (BioGRID) [PMID 31586073]; CIT (BioGRID) [PMID 31586073]; CLEC3A (BioGRID) [PMID 33961781]; CMSS1 (BioGRID) [PMID 33961781]; CNBP (BioGRID) [PMID 33961781]; COASY (IntAct/BioGRID) [PMID 26186194, 28514442]; COPS5 (BioGRID) [PMID 21145461]; COQ6 (BioGRID) [PMID 33961781]; CRAMP1 (BioGRID) [PMID 33961781]; CRP (HPRD) [PMID 1989977].
H2AC17 interacts with CRY1 (IntAct) [PMID 23133559]; CTCF (BioGRID) [PMID 33961781]; CUL1 (BioGRID) [PMID 21145461]; CUL4A (BioGRID) [PMID 21145461]; CUL4B (BioGRID) [PMID 21145461]; CUL5 (BioGRID) [PMID 21145461]; DAP3 (BioGRID) [PMID 33961781]; DAW1 (BioGRID) [PMID 24981860]; DDX10 (BioGRID) [PMID 33961781]; DDX21 (BioGRID) [PMID 33961781]; DDX24 (BioGRID) [PMID 33961781]; DDX27 (BioGRID) [PMID 33961781]; DDX31 (BioGRID) [PMID 33961781]; DDX3X (IntAct) [PMID 22810585]; DDX50 (BioGRID) [PMID 33961781]; DDX54 (BioGRID) [PMID 33961781]; DDX55 (BioGRID) [PMID 33961781]; DDX56 (BioGRID) [PMID 33961781]; DGKZ (BioGRID) [PMID 33961781]; DHX30 (BioGRID) [PMID 33961781]; DHX36 (BioGRID) [PMID 33961781]; DHX57 (BioGRID) [PMID 33961781]; DIS3L2 (BioGRID) [PMID 33961781]; DKC1 (BioGRID) [PMID 33961781]; DNAJC2 (IntAct/DIP) [PMID 21179169].
H2AC17 interacts with E2F1 (BIND) [PMID 12808131]; E4F1 (IntAct/BioGRID) [PMID 28514442]; ECT2 (BioGRID) [PMID 31586073]; EED (IntAct/DIP) [PMID 21179169]; EHMT1 (BioGRID) [PMID 33961781]; EHMT2 (BioGRID) [PMID 33961781]; EIF2AK2 (BioGRID) [PMID 33961781]; ELAVL2 (BioGRID) [PMID 33961781]; ELK4 (IntAct/BioGRID) [PMID 31980649]; EPB41L4B (BioGRID) [PMID 33961781]; EPB41L5 (BioGRID) [PMID 33961781]; ESR2 (BioGRID) [PMID 29509190]; EZH2 (IntAct/DIP) [PMID 21179169]; FAM111A (BioGRID) [PMID 33961781]; FAM120A (BioGRID) [PMID 33961781]; FARS2 (BioGRID) [PMID 33961781]; FGFBP1 (BioGRID) [PMID 33961781]; FTSJ3 (BioGRID) [PMID 33961781]; FYTTD1 (BioGRID) [PMID 33961781]; GADD45A (HPRD) [PMID 10022855]; GADD45GIP1 (BioGRID) [PMID 33961781]; GAR1 (BioGRID) [PMID 33961781]; GNL2 (BioGRID) [PMID 33961781]; GON4L (BioGRID) [PMID 33961781]; GOT1 (BioGRID) [PMID 33961781].
H2AC17 interacts with GPATCH4 (BioGRID) [PMID 33961781]; GPRC5B (BioGRID) [PMID 33961781]; GRWD1 (BioGRID) [PMID 29991511]; GTPBP4 (BioGRID) [PMID 33961781]; H1-1 (BioGRID) [PMID 33961781]; H1-6 (BioGRID) [PMID 33961781]; H1-7 (BioGRID) [PMID 33961781]; H1-8 (BioGRID) [PMID 33961781]; H2AB2 (BioGRID) [PMID 33961781]; H2AB3 (BioGRID) [PMID 33961781]; H2AC21 (BioGRID) [PMID 33961781]; H2AC4 (BioGRID) [PMID 33961781]; H2AC8 (BioGRID) [PMID 33961781]; H2AX (BioGRID) [PMID 33961781]; H2AZ1 (BioGRID) [PMID 33961781]; H2BC1 (IntAct/BioGRID) [PMID 26186194, 28514442, 33961781]; H2BC10 (IntAct/BioGRID) [PMID 24463511, 27462807, 33961781]; H2BC11 (BioGRID) [PMID 33961781]; H2BC12 (BioGRID) [PMID 33961781]; H2BC17 (BioGRID) [PMID 33961781]; H2BC26 (BioGRID) [PMID 33961781]; H2BC4 (IntAct/BioGRID) [PMID 24463511, 27462807, 33961781]; H2BC5 (BioGRID) [PMID 33961781]; H2BC6 (IntAct/BioGRID) [PMID 24463511, 27462807, 33961781]; H2BC7 (IntAct/BioGRID) [PMID 24463511, 27462807, 33961781].
H2AC17 interacts with H2BC8 (IntAct/BioGRID) [PMID 24463511, 27462807, 33961781]; H2BW1 (BioGRID) [PMID 33961781]; H3-3A (BioGRID) [PMID 33961781]; H3-3B (BioGRID) [PMID 33961781]; H3-7 (BioGRID) [PMID 33961781]; H3C1 (IntAct/BioGRID) [PMID 23319141, 24463511, 24981860, 28514442, 33961781]; H3C10 (IntAct/BioGRID) [PMID 23319141, 24463511, 24981860, 28514442, 33961781]; H3C11 (IntAct/BioGRID) [PMID 23319141, 24463511, 24981860, 28514442, 33961781]; H3C12 (IntAct/BioGRID) [PMID 23319141, 24463511, 24981860, 28514442, 33961781]; H3C2 (IntAct/BioGRID) [PMID 23319141, 24463511, 24981860, 28514442, 33961781]; H3C3 (IntAct/BioGRID) [PMID 23319141, 24463511, 24981860, 28514442, 33961781]; H3C4 (IntAct/BioGRID) [PMID 23319141, 24463511, 24981860, 28514442, 33961781]; H3C6 (IntAct/BioGRID) [PMID 23319141, 24463511, 24981860, 28514442, 33961781]; H3C7 (IntAct/BioGRID) [PMID 23319141, 24463511, 24981860, 28514442, 33961781]; H3C8 (IntAct/BioGRID) [PMID 23319141, 24463511, 24981860, 28514442, 33961781]; H4C1 (IntAct/BioGRID) [PMID 24463511, 33961781]; H4C11 (IntAct/BioGRID) [PMID 24463511, 33961781]; H4C12 (IntAct/BioGRID) [PMID 24463511, 33961781]; H4C13 (IntAct/BioGRID) [PMID 24463511, 33961781]; H4C14 (IntAct/BioGRID) [PMID 24463511, 33961781]; H4C15 (IntAct/BioGRID) [PMID 24463511, 33961781]; H4C16 (IntAct/BioGRID) [PMID 24463511, 33961781]; H4C2 (IntAct/BioGRID) [PMID 24463511, 33961781]; H4C3 (IntAct/BioGRID) [PMID 24463511, 33961781]; H4C4 (IntAct/BioGRID) [PMID 24463511, 33961781].
H2AC17 interacts with H4C5 (IntAct/BioGRID) [PMID 24463511, 33961781]; H4C6 (IntAct/BioGRID) [PMID 24463511, 33961781]; H4C8 (IntAct/BioGRID) [PMID 24463511, 33961781]; H4C9 (IntAct/BioGRID) [PMID 24463511, 33961781]; HDAC1 (IntAct/DIP/BioGRID) [PMID 21179169, 24463511, 33961781]; HDAC6 (BioGRID) [PMID 35676659]; HELZ2 (BioGRID) [PMID 33961781]; HEXIM1 (BioGRID) [PMID 29845934]; HLTF (BioGRID) [PMID 33961781]; HMG20A (BioGRID) [PMID 33961781]; HMGA1 (BioGRID) [PMID 33961781]; HMGN2 (IntAct/BioGRID) [PMID 24981860, 28514442]; HMGN4 (BioGRID) [PMID 33961781]; HNRNPC (BioGRID) [PMID 24981860]; HNRNPD (BioGRID) [PMID 26318153]; HSD3B2 (IntAct/BioGRID) [PMID 28514442, 33961781]; HSPA1A (BioGRID) [PMID 32687490]; HSPA1B (BioGRID) [PMID 32687490]; HSPA5 (IntAct) [PMID 24463511]; HSPA7 (BioGRID) [PMID 32687490]; HSPA8 (IntAct) [PMID 24463511]; IL33 (IntAct) [PMID 18688256]; IL7R (BioGRID) [PMID 33961781]; ILF3 (BioGRID) [PMID 22751105]; IMP4 (BioGRID) [PMID 33961781].
H2AC17 interacts with IPO9 (BioGRID) [PMID 33961781]; ISCA2 (BioGRID) [PMID 33961781]; ITGA4 (BioGRID) [PMID 22623428]; KDELR2 (BioGRID) [PMID 33961781]; KIF14 (BioGRID) [PMID 31586073]; KIF20A (BioGRID) [PMID 31586073]; KIF23 (BioGRID) [PMID 31586073]; KMT5A (IntAct/BioGRID) [PMID 24981860]; KNOP1 (BioGRID) [PMID 33961781]; KPNA4 (IntAct) [PMID 22810585]; KRI1 (BioGRID) [PMID 33961781]; KRR1 (BioGRID) [PMID 33961781]; L2HGDH (BioGRID) [PMID 33961781]; LARP1 (BioGRID) [PMID 33961781]; LARP7 (BioGRID) [PMID 29845934, 33961781]; LENG1 (BioGRID) [PMID 33961781]; LIG3 (BioGRID) [PMID 33961781]; LIN28A (IntAct/BioGRID) [PMID 24981860, 34816099]; LTV1 (BioGRID) [PMID 33961781]; LZTS3 (BioGRID) [PMID 33961781]; MACROH2A1 (BioGRID) [PMID 33961781]; MAGEB10 (IntAct/BioGRID) [PMID 28514442, 33961781]; MAGEB2 (BioGRID) [PMID 33961781]; MAK16 (BioGRID) [PMID 33961781]; MAX (BIND) [PMID 12808131].
H2AC17 interacts with MCM2 (BioGRID) [PMID 25963833, 33961781]; MCM5 (BioGRID) [PMID 25963833]; MEPCE (BioGRID) [PMID 29845934]; MGMT (BioGRID) [PMID 16226712]; MIER1 (BioGRID) [PMID 33961781]; MIER3 (BioGRID) [PMID 33961781]; MKRN4P (BioGRID) [PMID 33961781]; MME (IntAct/BioGRID) [PMID 17342744]; MMS22L (BioGRID) [PMID 33961781]; MOV10 (BioGRID) [PMID 33961781]; MRPL13 (BioGRID) [PMID 33961781]; MRPL15 (BioGRID) [PMID 33961781]; MRPL17 (BioGRID) [PMID 33961781]; MRPL27 (BioGRID) [PMID 33961781]; MRPL28 (BioGRID) [PMID 33961781]; MRPL3 (BioGRID) [PMID 33961781]; MRPL40 (BioGRID) [PMID 33961781]; MRPL47 (BioGRID) [PMID 33961781]; MRPL48 (BioGRID) [PMID 33961781]; MRPL9 (BioGRID) [PMID 33961781]; MRPS10 (BioGRID) [PMID 33961781]; MRPS11 (BioGRID) [PMID 33961781]; MRPS15 (BioGRID) [PMID 33961781]; MRPS18B (BioGRID) [PMID 33961781]; MRPS18C (BioGRID) [PMID 33961781].
H2AC17 interacts with MRPS24 (BioGRID) [PMID 33961781]; MRPS25 (BioGRID) [PMID 33961781]; MRPS26 (BioGRID) [PMID 33961781]; MRPS27 (BioGRID) [PMID 33961781]; MRPS31 (BioGRID) [PMID 33961781]; MRPS33 (BioGRID) [PMID 33961781]; MRPS35 (BioGRID) [PMID 33961781]; MRPS5 (BioGRID) [PMID 33961781]; MRPS7 (BioGRID) [PMID 33961781]; MRPS9 (BioGRID) [PMID 33961781]; MTRR (BioGRID) [PMID 22863883]; MYBBP1A (BioGRID) [PMID 33961781]; MYC (BIND/BioGRID) [PMID 12808131, 36424410]; NAP1L1 (IntAct/BioGRID) [PMID 24463511, 26186194, 33961781]; NAP1L4 (IntAct/BioGRID) [PMID 24463511, 33961781]; NAT10 (BioGRID) [PMID 33961781]; NCL (BioGRID) [PMID 33961781]; NEDD8 (BioGRID) [PMID 21145461]; NEIL1 (BioGRID) [PMID 33961781]; NEK4 (IntAct/BioGRID) [PMID 25798074]; NGDN (BioGRID) [PMID 33961781]; NIFK (BioGRID) [PMID 33961781]; NIP7 (BioGRID) [PMID 33961781]; NKRF (BioGRID) [PMID 33961781]; NOC2L (BioGRID) [PMID 33961781].
H2AC17 interacts with NOC3L (BioGRID) [PMID 33961781]; NOC4L (BioGRID) [PMID 33961781]; NOL10 (BioGRID) [PMID 33961781]; NOP14 (BioGRID) [PMID 33961781]; NOP16 (BioGRID) [PMID 33961781]; NOTCH2NLA (IntAct/BioGRID) [PMID 25416956]; NPM3 (BioGRID) [PMID 33961781]; NSA2 (BioGRID) [PMID 33961781]; NSD2 (BioGRID) [PMID 31248990]; OASL (BioGRID) [PMID 33961781]; PABPC1 (BioGRID) [PMID 24981860]; PAGE4 (BioGRID) [PMID 32698014]; PAK1IP1 (BioGRID) [PMID 33961781]; PARN (BioGRID) [PMID 33961781]; PARP1 (IntAct/BioGRID) [PMID 24463511, 33961781]; PARP2 (BioGRID) [PMID 33961781]; PCGF1 (BioGRID) [PMID 26687479]; PELP1 (BioGRID) [PMID 33961781]; PHF14 (BioGRID) [PMID 33961781]; PHF6 (BioGRID) [PMID 33961781]; PINK1 (BioGRID) [PMID 31300519]; PIP5K1A (BioGRID) [PMID 33961781]; POLB (IntAct/BioGRID) [PMID 26186194, 28514442, 33961781]; POLR1G (BioGRID) [PMID 34079125]; POP1 (BioGRID) [PMID 33961781].
H2AC17 interacts with POU4F3 (BioGRID) [PMID 33961781]; PPAN (BioGRID) [PMID 33961781]; PPM1B (BioGRID) [PMID 33961781]; PPM1G (BioGRID) [PMID 33961781]; PPP1R15A (IntAct) [PMID 29109149]; PPP2R2B (BioGRID) [PMID 33961781]; PRC1 (BioGRID) [PMID 31586073]; PRDM15 (BioGRID) [PMID 33961781]; PRKCB (IntAct/BioGRID) [PMID 31980649]; PRKDC (IntAct) [PMID 24463511]; PRKN (BioGRID) [PMID 35256949]; PRKRA (BioGRID) [PMID 33961781]; PRP4K (BioGRID) [PMID 33961781]; PTCD1 (BioGRID) [PMID 33961781]; PTCD3 (BioGRID) [PMID 33961781]; PURA (BioGRID) [PMID 33961781]; RAB11B (IntAct/BioGRID) [PMID 26186194, 28514442]; RALY (BioGRID) [PMID 24981860]; RBM19 (BioGRID) [PMID 33961781]; RBM28 (BioGRID) [PMID 33961781]; RBM34 (IntAct/BioGRID) [PMID 28514442, 33961781]; RCHY1 (BioGRID) [PMID 34091597]; RIGI (BioGRID) [PMID 32513696]; RNF151 (BioGRID) [PMID 33961781]; RNF168 (BioGRID) [PMID 27462807].
H2AC17 interacts with RNF2 (IntAct/DIP) [PMID 21179169]; RPF1 (BioGRID) [PMID 33961781]; RPL13 (BioGRID) [PMID 33961781]; RPL13A (BioGRID) [PMID 33961781]; RPL17 (BioGRID) [PMID 33961781]; RPL23A (BioGRID) [PMID 33961781]; RPL26L1 (BioGRID) [PMID 24981860, 33961781]; RPL3 (BioGRID) [PMID 33961781]; RPL30 (BioGRID) [PMID 33961781]; RPL31 (BioGRID) [PMID 33961781]; RPL35 (BioGRID) [PMID 24981860, 33961781]; RPL35A (BioGRID) [PMID 24981860]; RPL36 (BioGRID) [PMID 24981860]; RPL36AL (BioGRID) [PMID 33961781]; RPL37A (BioGRID) [PMID 33961781]; RPL7A (BioGRID) [PMID 24981860, 33961781]; RPLP0 (BioGRID) [PMID 33961781]; RPLP2 (BioGRID) [PMID 24981860, 33961781]; RPS10 (BioGRID) [PMID 33961781]; RPS14 (BioGRID) [PMID 33961781]; RPS15 (BioGRID) [PMID 33961781]; RPS16 (BioGRID) [PMID 33961781]; RPS17 (BioGRID) [PMID 33961781]; RPS19 (BioGRID) [PMID 33961781]; RPS2 (BioGRID) [PMID 26186194, 33961781].
H2AC17 interacts with RPS20 (BioGRID) [PMID 33961781]; RPS28 (BioGRID) [PMID 33961781]; RPS3 (BioGRID) [PMID 33961781]; RPS3A (BioGRID) [PMID 33961781]; RPS4Y2 (BioGRID) [PMID 33961781]; RPS5 (BioGRID) [PMID 33961781]; RPSA (BioGRID) [PMID 33961781]; RRP12 (BioGRID) [PMID 33961781]; RSBN1 (BioGRID) [PMID 33961781]; RSL24D1 (BioGRID) [PMID 33961781]; RUVBL1 (IntAct) [PMID 24463511]; RUVBL2 (IntAct) [PMID 24463511]; RYBP (IntAct) [PMID 17070805]; S100A7 (BioGRID) [PMID 24981860]; S100A8 (BioGRID) [PMID 24981860]; S100A9 (BioGRID) [PMID 24981860]; SAP30 (HPRD) [PMID 9651585]; SART3 (IntAct/BioGRID) [PMID 28514442, 33961781]; SCAF1 (BioGRID) [PMID 33961781]; SDAD1 (BioGRID) [PMID 33961781]; SDC2 (IntAct/BioGRID) [PMID 28514442, 33961781]; SELENOH (BioGRID) [PMID 33961781]; SENP3 (BioGRID) [PMID 33961781]; SETD1A (BioGRID) [PMID 33961781]; SIK1 (BioGRID) [PMID 33961781].
H2AC17 interacts with SIRT6 (BioGRID) [PMID 26186194, 33961781]; SMARCA1 (BioGRID) [PMID 33961781]; SNRNP70 (IntAct/BioGRID) [PMID 28514442, 33961781]; SPATS2L (BioGRID) [PMID 33961781]; SPDL1 (BioGRID) [PMID 30258100]; SPIN2B (BioGRID) [PMID 26186194]; SRBD1 (BioGRID) [PMID 33961781]; SREK1 (BioGRID) [PMID 33961781]; SRFBP1 (BioGRID) [PMID 33961781]; SRP68 (BioGRID) [PMID 33961781]; SRP72 (BioGRID) [PMID 33961781]; SRSF1 (BioGRID) [PMID 33961781]; SRSF12 (BioGRID) [PMID 33961781]; SRSF4 (BioGRID) [PMID 33961781]; SRSF5 (BioGRID) [PMID 33961781]; SRSF6 (BioGRID) [PMID 33961781]; SS18L2 (BioGRID) [PMID 33961781]; SSBP2 (BioGRID) [PMID 33961781]; SSH1 (BioGRID) [PMID 33961781]; SSRP1 (IntAct/BioGRID) [PMID 24463511, 33961781]; STAU1 (BioGRID) [PMID 33961781]; STAU2 (BioGRID) [PMID 33961781]; SUPT16H (IntAct/BioGRID/HPRD) [PMID 18206970, 24463511, 33961781]; SURF6 (BioGRID) [PMID 33961781]; SYT16 (BioGRID) [PMID 33961781].
H2AC17 interacts with TAC3 (BioGRID) [PMID 33961781]; TAF1 (BIND) [PMID 12808131]; TBK1 (BioGRID) [PMID 37506885]; TECTB (BioGRID) [PMID 33961781]; TERF2IP (IntAct/BioGRID) [PMID 21044950]; TERT (IntAct) [PMID 33883742]; TEX10 (BioGRID) [PMID 33961781]; TFG (IntAct/BioGRID) [PMID 26186194, 28514442]; THAP12 (BioGRID) [PMID 33961781]; THAP3 (BioGRID) [PMID 33961781]; THAP7 (BioGRID) [PMID 26186194]; TOE1 (BioGRID) [PMID 33961781]; TONSL (BioGRID) [PMID 33961781]; TOP1 (IntAct) [PMID 24463511]; TP53BP1 (IntAct) [PMID 27462807]; TPX2 (BioGRID) [PMID 33961781]; TRA2A (IntAct/BioGRID) [PMID 26186194, 28514442, 33961781]; TRIM25 (BioGRID) [PMID 29117863]; TRIM29 (BioGRID) [PMID 26381412]; TRIM41 (BioGRID) [PMID 33961781]; TRIM67 (BioGRID) [PMID 36215168]; TSSK4 (BioGRID) [PMID 33961781]; TUBA8 (BioGRID) [PMID 33961781]; U2AF2 (IntAct/BioGRID) [PMID 28514442, 33961781]; U2SURP (BioGRID) [PMID 33961781].
H2AC17 interacts with UBB (IntAct) [PMID 27462807]; UBE2O (BioGRID) [PMID 33961781]; UFL1 (BioGRID) [PMID 32807901]; UTP18 (BioGRID) [PMID 33961781]; VIRMA (BioGRID) [PMID 29507755]; WIZ (BioGRID) [PMID 33961781]; WRAP53 (IntAct) [PMID 33883742]; XPC (IntAct/BioGRID) [PMID 28514442, 33961781]; XRCC1 (BioGRID) [PMID 33961781]; XRCC5 (IntAct) [PMID 24463511]; XRCC6 (IntAct) [PMID 24463511]; XRN1 (BioGRID) [PMID 33961781]; YBX1 (BioGRID) [PMID 33961781]; YBX2 (BioGRID) [PMID 33961781]; YBX3 (BioGRID) [PMID 33961781]; YTHDC2 (BioGRID) [PMID 33961781]; YWHAQ (BioGRID) [PMID 20618440]; YWHAZ (IntAct) [PMID 15161933, 20618440]; ZBTB11 (BioGRID) [PMID 33961781]; ZC3H3 (BioGRID) [PMID 33961781]; ZC3H8 (BioGRID) [PMID 33961781]; ZC3HAV1 (BioGRID) [PMID 33961781]; ZCCHC3 (BioGRID) [PMID 33961781]; ZCRB1 (BioGRID) [PMID 33961781]; ZNF2 (BioGRID) [PMID 33961781].
H2AC17 interacts with ZNF335 (IntAct) [PMID 19131338]; ZNF346 (BioGRID) [PMID 33961781]; ZNF768 (BioGRID) [PMID 33961781]; ZSCAN20 (IntAct/BioGRID) [PMID 26186194, 28514442, 33961781]; ZSCAN25 (BioGRID) [PMID 33961781].